Gene set: cardiac left ventricle morphogenesis
Species: Homo sapiens
Database: Harmonizome dataset GO Biological Process Annotations 2023
Description: The process in which the left cardiac ventricle is generated and organized. (Gene Ontology, GO_0003214)
Link: http://amigo.geneontology.org/amigo/term/GO_0003214
Set type: biological process
Association: gene-biological process associations from curated gene annotations
Measurement: association by literature curation

Genes (14):
SMAD4, TGFBR2, SFRP2, GSK3A, TBX5, HEY2, FOXF1, HAND1, NOTCH1, RYR2, CPE, NPY2R, NPY5R, RBPJ
